Organism: Sus scrofa
Source: Gene Ontology annotations
Aspect: biological process
Evidence codes: IDA direct assay

Genes annotated directly (1):
- PIK3R5 (phosphoinositide-3-kinase regulatory subunit 5): involved in, IDA PMID:12507995

GO term: positive regulation of MAP kinase activity
Any process that activates or increases the frequency, rate or extent of MAP kinase activity.
Identifier: GO:0043406
Synonyms: positive regulation of mitogen activated protein kinase activity; positive regulation of mitogen-activated protein kinase activity; up regulation of MAPK activity; up-regulation of MAPK activity; upregulation of MAPK activity
Parent terms: is a regulation of MAP kinase activity; is a positive regulation of MAPK cascade; is a positive regulation of protein serine/threonine kinase activity
